# Decreased circulating specific pneumococcal antibody concentration

Organism: Homo sapiens
Source: Human Phenotype Ontology gene annotations

The concentration in the blood circulation of specific immunoglobulins directed against pneumococci is below the lower limit of normal.

Genes with this phenotype in their diseases (10):
- CBLB (Cbl proto-oncogene B): autoimmune disease, multisystem, infantile-onset, 3 (OMIM:620430, 2/2)
- CD81 (CD81 molecule): immunodeficiency, common variable, 6 (OMIM:613496, 1/1)
- CR2 (complement C3d receptor 2): immunodeficiency, common variable, 7 (OMIM:614699, 1/1)
- CTPS1 (CTP synthase 1): combined immunodeficiency due to CTPS1 deficiency (OMIM:615897, 4/4)
- IGHG2 (immunoglobulin heavy constant gamma 2 (G2m marker)): Recurrent infections associated with rare immunoglobulin isotypes deficiency (ORPHA:183675, very rare)
- IGKC (immunoglobulin kappa constant): Recurrent infections associated with rare immunoglobulin isotypes deficiency (ORPHA:183675, very rare)
- PIK3CD (phosphatidylinositol-4,5-bisphosphate 3-kinase catalytic subunit delta): immunodeficiency 14 (OMIM:615513, 10/10)
- TNFRSF9 (TNF receptor superfamily member 9): immunodeficiency 109 with lymphoproliferation (OMIM:620282, 1/2)
- TOP2B (DNA topoisomerase II beta): B-cell immunodeficiency, distal limb anomalies, and urogenital malformations (OMIM:609296, 1/1)
- ZAP70 (zeta chain of T cell receptor associated protein kinase 70): autoimmune disease, multisystem, infantile-onset, 2 (OMIM:617006, 1/1)

Identifier: HP:0012476
Synonyms: Decreased specific pneumococcal antibody level; Low pneumococcal antibody titer; Specific pneumococcal antibody deficiency
Parent terms: is a Decreased specific anti-polysaccharide antibody concentration
